# HS2ST1

Organism: Homo sapiens
Source: miEAA, miRTarBase mature

microRNAs (23):
hsa-miR-651-3p, hsa-miR-4328, hsa-miR-190a-3p, hsa-miR-520d-5p, hsa-miR-130a-5p, hsa-miR-3924, hsa-miR-124-3p, hsa-miR-524-5p, hsa-miR-4531, hsa-miR-7-2-3p, hsa-miR-5703, hsa-miR-7-1-3p, hsa-miR-23a-3p, hsa-miR-4516, hsa-miR-1-3p, hsa-miR-1277-5p, hsa-miR-23b-3p, hsa-miR-5011-5p, hsa-miR-8084, hsa-miR-4434, hsa-let-7b-5p, hsa-miR-23c, hsa-miR-205-3p
